# formation of primary germ layer

Organism: Danio rerio
Source: FishEnrichr library Phenotype GeneRIF
Set type: genes linked to the term through PubMed papers that mention both

Genes (13):
- cdh2 (cadherin 2, type 1, N-cadherin (neuronal))
- nr3c1 (nuclear receptor subfamily 3, group C, member 1 (glucocorticoid receptor))
- her1 (hairy-related 1)
- fli1 (Fli-1 proto-oncogene, ETS transcription factor)
- irf6 (interferon regulatory factor 6)
- nanog (nanog homeobox)
- cyp26a1 (cytochrome P450 family 26 subfamily A member 1)
- aldh1a2 (aldehyde dehydrogenase 1 family, member A2)
- ccdc80 (coiled-coil domain containing 80)
- etsrp (ETS1-related protein)
- 192346
- ogg1 (8-oxoguanine DNA glycosylase)
- ripply1 (ripply transcriptional repressor 1)
